# complement component 9 deficiency

Organism: Homo sapiens
Source: Alliance of Genome Resources disease annotations
Evidence codes: IAGP association of genotype and phenotype

A complement deficiency that is characterized by recurrent bacterial infections, has material basis in mutation in the C9 gene.

Associated genes (1):
- C9 (complement C9): implicated, IAGP

Identifier: DOID:0060303
Synonyms: C9D; C9 deficiency
Parent terms: is a complement deficiency
